WAY-311426
Homo sapiens, Probes & Drugs

Targets (6):
- AMPC: biochemical pActivity 5.5
- NPSR1 (neuropeptide S receptor 1): biochemical pActivity 5.0
- FPR1 (formyl peptide receptor 1): biochemical pActivity 4.84
- RXFP1 (relaxin family peptide receptor 1): biochemical pActivity 4.8
- ALDH1A1 (aldehyde dehydrogenase 1 family member A1): biochemical pActivity 4.55
- IMPA1 (inositol monophosphatase 1): biochemical pActivity 5.0
